Drug targets in DrugBank (Homo sapiens), drug, status and target genes

Mazindol (approved): SLC6A2, SLC6A3, SLC6A4, SLC18A2
Meperidine (approved): SLC6A2, SLC6A3, GRIN1, OPRM1, GRIN2B, CES1, SLC6A4, CHRM1, GRIN2A, OPRK1, GRIN2C, GRIN2D
Methylphenidate (approved): SLC6A2, SLC6A3, HTR1A
Midomafetamine (experimental, illicit): SLC6A2, HTR2C, SLC6A3, HTR2B, HTR2A, SLC6A4, SLC18A2
Milnacipran (approved): SLC6A2, GRIN1, SLC6A4
NS-2359 (status not stated): SLC6A2, SLC6A3, SLC6A4
Nefazodone (approved, withdrawn): SLC6A2, ADRA1A, HTR2C, ADRA2A, SLC6A3, HTR1A, KCNH2, HTR2A, SLC6A4, ADRA1B
Netarsudil (approved): SLC6A2, ROCK2, ROCK1
Nisoxetine (experimental): SLC6A2, SLC6A3, SLC6A4
Nomifensine (approved, withdrawn): SLC6A2, SLC6A3, DRD2, MAOB, MAOA, SLC6A4, MPO, SLC18A2
Orphenadrine (approved): SLC6A2, SCN10A, GRIN1, GRIN3B, GRIN3A, HRH1, GRIN2D
Paroxetine (approved): SLC6A2, ADRA1A, ADRA2A, HTR2B, HTR1A, DRD2, HTR2A, DRD1, SLC6A4, CHRM1, ADRB1, HRH1
Phendimetrazine (approved, illicit): SLC6A2, ADRA1A, ADRA1B
Phenmetrazine (approved, illicit): SLC6A2, SLC6A3
Phentermine (approved, illicit): SLC6A2, SLC6A3, MAOB, MAOA, SLC6A4, NPY
Protriptyline (approved): SLC6A2, SLC6A4
Radafaxine (status not stated): SLC6A2, SLC6A3
Reboxetine (approved, experimental): SLC6A2
Seproxetine (status not stated): SLC6A2, SLC6A3, SLC6A4
Serdexmethylphenidate (approved): SLC6A2, SLC6A3, HTR1A
Sertraline (approved): SLC6A2, SLC6A3, PGRMC1, SLC29A4, SLC6A4
Sibutramine (approved, illicit, withdrawn): SLC6A2, SLC6A3, SLC6A4
Solriamfetol (approved): SLC6A2, SLC6A3
Tapentadol (approved): SLC6A2, OPRD1, OPRM1, SLC6A4, OPRK1
Tenamfetamine (experimental, illicit): SLC6A2, SLC6A3, SLC6A4
Tesofensine (status not stated): SLC6A2, SLC6A3, SLC6A4, INSR
Trodusquemine (status not stated): SLC6A2, SLC6A3, PTPN1
Venlafaxine (approved): SLC6A2, SLC6A3, SLC6A4
Vortioxetine (approved): SLC6A2, HTR1A, HTR7, HTR1B, SLC6A4, HTR3A, ADRB1
XEN-2174 (status not stated): SLC6A2
Zotepine (approved, withdrawn): SLC6A2, DRD2, HTR7, HTR2A, DRD1, SLC6A4, HTR6
Altropane (status not stated): SLC6A3
Armodafinil (approved): SLC6A3, ADRA1D
Chloroprocaine (approved): SLC6A3, SCN1A, ATP1A1
Diphenylpyraline (approved): SLC6A3, HRH1
Fencamfamin (experimental, illicit, withdrawn): SLC6A3, DRD2
Indatraline (status not stated): SLC6A3
Ioflupane I-123 (approved): SLC6A3
Modafinil (approved): SLC6A3, ADRA1B
Vanoxerine (status not stated): SLC6A3, KCNH2
